GO term: intracellular vesicle
Species: Sus scrofa
Database: Gene Ontology annotations
Description: Any vesicle that is part of the intracellular region.
Identifier: GO:0097708
Parent terms: is a vesicle; is a intracellular membrane-bounded organelle
Child terms with annotated genes: cytoplasmic vesicle (1495)
Aspect: cellular component
Further genes annotated only to more specific terms: 1491
Evidence codes: IBA biological aspect of ancestor; IEA electronic annotation

Genes annotated directly (4):
- GABRR1 (gamma-aminobutyric acid type A receptor subunit rho1): is active in, IEA
- GABRR2 (gamma-aminobutyric acid type A receptor subunit rho2): is active in, IEA
- ITSN1 (intersectin 1): is active in, IBA
- TMEM163 (transmembrane protein 163): is active in, IEA

Genes annotated directly: located in, IEA (4):
- ABCA1 (ATP binding cassette subfamily A member 1)
- PLCG2 (phospholipase C gamma 2)
- TYRP1 (tyrosinase related protein 1)
- LRIG2 (leucine rich repeats and immunoglobulin like domains 2)
